detection of triacyl bacterial lipopeptide
Mus musculus, Gene Ontology annotations

The series of events in which a triacylated bacterial lipoprotein stimulus is received by a cell and converted into a molecular signal. Triacylated bacterial lipoproteins are lipopeptides of bacterial origin containing a nonprotein moiety consisting of three acyl groups.

Identifier: GO:0042495
Synonyms: detection of triacylated bacterial lipoprotein
Parent terms: is a detection of bacterial lipopeptide; is a response to triacyl bacterial lipopeptide
Aspect: biological process
Evidence codes: ISO sequence orthology; NAS non-traceable author statement

Genes annotated directly (2):
- Tlr1 (toll-like receptor 1): acts upstream of or within, ISO | involved in, NAS PMID:12077222
- Tlr2 (toll-like receptor 2): acts upstream of or within, ISO
